Organism: Homo sapiens
Source: Rat Genome Database disease ontology annotations
Evidence codes: IAGP association of genotype and phenotype

Genes annotated directly (1):
- TRMT5 (tRNA methyltransferase 5): IAGP from ClinVar; IAGP from OMIM; IAGP from ClinVar PMID:25741868; 1 more

Disease: combined oxidative phosphorylation deficiency 26
A combined oxidative phosphorylation deficiency that has material basis in homozygous or compound heterozygous mutation in the TRMT5 gene on chromosome 14q23.1.
Identifier: DOID:0111490
Synonyms: COMBINED OXIDATIVE PHOSPHORYLATION DEFECT TYPE 26; COXPD26; peripheral neuropathy with variable spasticity, exercise intolerance, and developmental delay; PNSED; TRMT5-RELATED CONDITION
Parent terms: is a autosomal recessive disease; is a combined oxidative phosphorylation deficiency
